# stem cell population maintenance

Organism: Drosophila melanogaster
Source: Gene Ontology annotations
Aspect: biological process
Evidence codes: IDA direct assay; IMP mutant phenotype

The process by which an organism or tissue maintains a population of stem cells of a single type. This can be achieved by a number of mechanisms: stem cell asymmetric division maintains stem cell numbers; stem cell symmetric division increases them; maintenance of a stem cell niche maintains the conditions for commitment to the stem cell fate for some types of stem cell; stem cells may arise de novo from other cell types.

Genes annotated directly (7):
- chb (chromosome bows): involved in, IMP PMID:12538517
- erm (earmuff): involved in, IMP PMID:20152183
- hop (hopscotch): involved in, IMP PMID:11752574
- Lis-1 (Lissencephaly-1): involved in, IDA PMID:21041636
- msi (musashi): involved in, IMP PMID:16717192
- Stat92E (Signal-transducer and activator of transcription protein at 92E): involved in, IMP PMID:11752574
- upd1 (unpaired 1): involved in, IMP PMID:11752574

Further genes annotated to more specific terms (99):
shv, Rga, Delta, tkv, Parg, His2Av, bam, Ote, dpp, CSN5, ball, nanos, fng, da, CSN3, Pi3K92E, Son, Rab11, eIF4A, Egfr, Hrb98DE, Socs36E, loqs, pelo, Rap2l,
N, Snr1, mir-306, mxt, bgcn, mir-275, Mad, piwi, mael, dsh, enok, stet, Kdm5, bel, mam, H, CG46339, dally, Su(Tpl), CSN4, esg, RPA3, lili, neur, AGO1,
alien, AdipoR, BHD, CSN6, smo, sax, InR, CSN1b, Axn, pie, p115, magu, zfh1, lilli, mir-ban, klu, Inx2, fzy, put, Ser, zpg, how, stwl, gbb, Med,
mys, E(spl)mgamma-HLH, Tif-IA, Rap1, nclb, eff, dom, yps, CSN7, fax, Rtel1, S6k, PDZ-GEF, sgg, chic, CycE, Dad, foxo, Nedd8, shg, nsl1, bru1, arm, scny

Identifier: GO:0019827
Parent terms: is a multicellular organismal process; is a maintenance of cell number
Child terms with annotated genes: germ-line stem cell population maintenance (85); somatic stem cell population maintenance (20); neuronal stem cell population maintenance (9)
